Organism: Homo sapiens
Source: miEAA, miRWalk GO mature

microRNAs (52):
hsa-let-7a-5p hsa-let-7b-5p hsa-let-7c-5p hsa-let-7f-5p hsa-miR-100-5p hsa-miR-1229-3p hsa-miR-124-3p hsa-miR-128-3p hsa-miR-132-3p hsa-miR-138-5p hsa-miR-149-5p hsa-miR-155-5p hsa-miR-15b-5p hsa-miR-16-5p hsa-miR-17-5p hsa-miR-181a-5p hsa-miR-181b-5p hsa-miR-181c-5p hsa-miR-183-5p hsa-miR-186-5p hsa-miR-18a-5p hsa-miR-18b-5p hsa-miR-192-5p hsa-miR-199a-5p hsa-miR-20a-5p
hsa-miR-215-5p hsa-miR-216a-5p hsa-miR-217-5p hsa-miR-26b-5p hsa-miR-30a-5p hsa-miR-320a-3p hsa-miR-320c hsa-miR-324-3p hsa-miR-331-3p hsa-miR-335-5p hsa-miR-34a-5p hsa-miR-375-3p hsa-miR-423-5p hsa-miR-424-5p hsa-miR-449a hsa-miR-449b-5p hsa-miR-484 hsa-miR-615-3p hsa-miR-744-5p hsa-miR-877-3p hsa-miR-877-5p hsa-miR-9-5p hsa-miR-92a-3p hsa-miR-92b-3p hsa-miR-93-3p
hsa-miR-93-5p hsa-miR-935

microRNA set: GO0016239 positive regulation of macroautophagy
